Organism: Sus scrofa
Source: Gene Ontology annotations
Aspect: biological process
Evidence codes: IEA electronic annotation

Genes annotated directly (1):
- SORD (sorbitol dehydrogenase): involved in, IEA

GO term: xylitol metabolic process
The chemical reactions and pathways involving xylitol, a five-carbon sugar alcohol derived from xylose by reduction of the carbonyl group. It is as sweet as sucrose and is used as a noncariogenic sweetner and as a sugar substitute in diabetic diets.
Identifier: GO:0051164
Synonyms: xylitol metabolism
Parent terms: is a pentitol metabolic process
Child terms with annotated genes: xylitol catabolic process (1)
